Set: Myoclonic dystonia
Species: Homo sapiens
Database: Enrichr library DisGeNET
Set type: genes associated with a disease
Resource: https://www.disgenet.org

Genes (18):
ADCY5 ANO3 CACNA1B CAMP DBH DRD2 DYT13 DYT15 GCH1 KCTD17 MTG1 NKX2-1 PRRT2 RELN SGCE SGCZ SLITRK1 TOR1A
